Jensen DISEASES
Organism: Homo sapiens
Source: Enrichr
Each entry lists genes associated with a disease.

FLCN, RHEB, MLANA, TSC2, TSC1, MTOR, SHD (Kidney angiomyolipoma)
NAGLU, ATP2B3, KNTC1, SGSH, SH2B3 (Kluver-Bucy syndrome)
SLC25A1, SCCPDH, GLS2, MDH2, ECHDC1, L2HGDH (L-2-hydroxyglutaric aciduria)
FGF10, FGFR3, FGFR2 (LADD syndrome)
MBD5, EYA1, SIX5, DCXR, OPTN, TFAP2A, TP63 (Lacrimal duct obstruction)
TREH, RUBCN, MCM6, SLC5A1, ALDOB, LCT (Lactose intolerance)
MBD5, DCXR, LRIG2, CYLC1, KANTR, LAX1, DRD5 (Lagophthalmos)
INAVA, EFCAB7, GABPB2, ZNF512, MFSD2B (Large cell carcinoma)
GHRHR, GHR, IGFBP3, CKAP2, IGF1, VGLL3, GH1 (Laron syndrome)
MIS18BP1, MYCT1, MIR1297, DCUN1D5, PRR20E, PRDM16-DT (Laryngeal squamous cell carcinoma)
STK10, HCCAT5, NRL, MT-TH, NUDT5 (Latex allergy)
RPGRIP1, NID1, PNPLA6, RPGR, PDXP (Laurence-Moon syndrome)
COL2A1, TBXAS1, AMIGO2, KLHDC2, RUSF1, ERC1, PHIP, APOF (Legg-Calve-Perthes Disease)
MAP1LC3C, PRCC, COL4A4, SDHB, RGS7 (Leiomyomatosis)
RPS6KA4, CYLD, ADGB, TNFSF15, LACC1, C1orf141, SNX20 (Leprosy)
GLE1, PIP5K1C, PFDN4, MYBPC1, ZBTB42 (Lethal congenital contracture syndrome)
SPN, NCAM1, NKG7, NACA2, LILRA3 (Lethal midline granuloma)
FZD4, COX5A, ESCO2, ESD, NDP, LRP5 (Leukocoria)
PTHLH, POMC, PTH, CALB2, CYP19A1 (Leydig cell tumor)
CERS4, NTRK3, SPTLC3, ATP10D, ADRB1, CLN8, SGPP1 (Lipid storage disease)
ECM1, HSPG2, LAMC1, HRAS, ANTXR2 (Lipoid proteinosis)
TEX30, APBA2, TAS2R1, KCTD5, APBA3, MYRF (Rectal neoplasm)
AMPD2, CHST2, GPC3, AMPD3, AFP, CHST4 (Liver neoplasm)
HACL2, MMP1, SNRNP70, RRP9, AARD (Localized scleroderma)
COPA, SLC1A1, GOLGA2, SNX16, TBKBP1, RNR2, NCK2 (Low tension glaucoma)
INAVA, NBPF9, GABPB2, ZNF512, MFSD2B (Lung large cell carcinoma)
AWAT2, JTB, EPC2, SERINC3, FEZF2 (Lymph node tuberculosis)
IL17A, MVK, IL3RA, HSF4, P3H2, IL12RB1, CD68 (Lymphadenitis)
PDPN, FLT4, PROX1, VEGFC, LYVE1, CD34 (Lymphangioma)
CABIN1, SHC4, RPL34, SYCN, KLK3, MTOR (Lymphocele)
CPN1, CD79A, SPMIP8, RBM10, TMBIM6, ZP3, QRSL1, ALLC (Lymphogranuloma venereum)
OR10W1, HLA-DRA, HLA-DQB1, ZFP91, HLA-DQA2, HLA-DRB1 (Lymphoma)
EPCAM, MLH1, MSH6, MSH2, MLH3, PMS2, TGFBR2, PMS1 (Lynch syndrome)
GJB3, GJB4, AP1S1, F11R, ATP7B, ATP7A, VAMP4 (MEDNIK syndrome)
MTERF1, PRB1, ZFYVE21, JPH1, GTPBP3 (MELAS syndrome)
EXT2, IDH2, NT5C1B, IHH, PTH1R, EXT1 (Maffucci syndrome)
HSA-MIR-500A-5P, MLANA, HSA-MIR-3687, HSA-MIR-501-5P, HSA-MIR-501-3P, HSA-MIR-502-3P (Malignant conjunctiva melanoma)
WSB2, NUDCD3, KRR1, RUFY3, TSPAN31, SNRNP27, TAF6, MFHAS1 (Malignant fibroxanthoma)
SCML2, TLE1, MLANA, CREB3L2, MYOG, HECW1, SOX10, SSX1 (Malignant peripheral nerve sheath tumor)
DDX39A, CDC50B, MIR3665, MIR611, NGB (Malignant pleural mesothelioma)
